microRNA set: Cyclin E associated events during G1/S transition
Species: Homo sapiens
Database: miEAA, miRPathDB Reactome mature

microRNAs (49):
- hsa-miR-99a-5p
- hsa-miR-378a-3p
- hsa-miR-323a-3p
- hsa-miR-144-5p
- hsa-miR-4295
- hsa-miR-221-3p
- hsa-miR-184
- hsa-miR-365a-3p
- hsa-miR-34b-3p
- hsa-miR-208b-3p
- hsa-miR-3666
- hsa-miR-126-3p
- hsa-miR-100-5p
- hsa-miR-22-3p
- hsa-miR-653-5p
- hsa-miR-23b-3p
- hsa-miR-494-3p
- hsa-miR-15b-5p
- hsa-miR-6765-5p
- hsa-miR-423-3p
- hsa-miR-34c-5p
- hsa-miR-186-5p
- hsa-miR-206
- hsa-miR-196a-5p
- hsa-miR-708-5p
- hsa-miR-130a-3p
- hsa-miR-6802-5p
- hsa-miR-1257
- hsa-miR-4524b-5p
- hsa-miR-208a-3p
- hsa-miR-499a-5p
- hsa-miR-152-3p
- hsa-miR-503-5p
- hsa-miR-451a
- hsa-miR-449a
- hsa-miR-95-3p
- hsa-miR-622
- hsa-miR-130b-3p
- hsa-miR-651-3p
- hsa-miR-6798-5p
- hsa-miR-331-3p
- hsa-miR-668-5p
- hsa-miR-148a-3p
- hsa-miR-92a-3p
- hsa-miR-654-3p
- hsa-miR-4524a-5p
- hsa-miR-324-5p
- hsa-miR-29a-3p
- hsa-miR-212-3p
